Transcription factor: LBX1 (ladybird homeobox 1)
Species: Homo sapiens
Database: ChEA3 tissue library, cervix
Content: genes co-expressed with the factor in samples of this tissue

Co-expressed genes (300):
AC069513.1, H3C3, SYT8, MUC4, IGLV3-16, KLHDC7B, IGHV2-26, KRT84, ELOA3DP, CYP2B7P, DUOX2, RP11-191A15.1, H2BC3, IGHV4-31, RP11-402J7.2, RP11-191A15.2, KIR2DP1, IGKV1-37, PLCH1, TRBV25-1, CCN4, RP11-706C16.13, IGLV2-34, FAM163B, CAPN13,
VN1R21P, RP11-639F1.3, RAPGEFL1, RUFY4, DUOXA2, IGLV2-18, ARHGEF34P, OR56B1, SIX6, OR52N1, ITPKC, IGHV7-40, PRELID3BP6, MYH14, TRAV8-6, IGLVI-70, RP11-83M16.4, VILL, HOXB1, OR2I1, TRAJ40, RP11-216P6.2, LYNX1, CH17-262H11.1, TEX55,
ALS2CL, TRAJ45, TRAV4, EPS8L1, RP11-343B22.2, IGKV1D-16, H1-3, MGAT3, TMPRSS4, TRAJ10, TMEM278, SOX21, H4C6, TRAV3, SLC26A9, TRAJ25, AQP7P1, TRBV4-3, SHC2, CEACAM5, AMN, FP325317.1, TMEM229B, TRDV1, IQCF2,
H3C11, E2F3P1, SIGLEC1, H3C12, C1QC, ARHGEF5, NANOGP2, TAP1, WARS1, TRBV5-5, IGKV1D-27, IGLV5-45, SPEG, RP11-404F10.6, TNFRSF18, RIN3, RP11-351O1.3, DUOXA1, ELOA3P, TRBJ2-2, PLXNB3, B3GNT8, ZFHX3, UBA7, IGHV3-30,
TRBV2, NGB, IGHV4-55, IGLV3-10, TRAJ12, GPRIN2, CX3CL1, PLEKHG7, SOWAHB, H4C13, LGALS7B, ALDH1L1, SP6, CEP170B, FOXQ1, TRBV7-3, REC8, TMPOP1, KCNC3, GP6, PRSS22, RP11-1094M14.8, CYP4Z2P, IGKV2OR2-2, ELOA3BP,
IGKV1OR2-6, CXCL17, S100A9, IGKV2OR2-8, C11orf21, AC133141.1, CEACAM6, RP11-639F1.2, KRT16P2, EPN3, PML, LINC02694, C1QA, GPR15, TYMP, CCR8, KRT16, CLDN4, OXER1, TRBV5-6, C1QB, RP3-340B19.5, NLRP7, RP11-425D10.1, MXRA5,
PRSS45P, PRKD2, RP11-31H5.1, RP11-427P5.2, ACP5, IGHV1-58, IGHV3-13, AC107083.1, DBNL, RP1-164L12.1, PGBDF, SIDT1, TRAJ33, IGKV3-7, PRSS50, RYR1, CTSD, APOL1, MICALL2, TNFAIP2, SLCO2B1, PADI1, AC011513.3, HCG4P11, SRRM3,
KIR2DL3, RP11-758N13.3, IGHA1, ARHGAP23, IGHV2-5, IGHV1OR15-3, SUSD4, OR52N3P, RP11-317B3.2, RP11-1166P10.8, TRPM4, RP11-444B24.2, PPEF2, GLUL, EPHB3, TRAJ50, CD3E, TGFB1, OR7E161P, RP11-638I2.10, VANGL2, RASAL1, HS6ST1, NOTCH3, PRB1,
MICALL1, ABCA13, PLLP, IGHV7-56, RP11-569A2.2, CEACAM1, SERPINB3, TRBV5-1, FUT3, RP11-747H7.1, FOXN1, LLNLF-176F2.1, SMTNL1, APOE, ANKRD65, SALL4P7, H2BC9, CCDC88C, HLA-B, TRAV8-4, HMGN1P36, TAP2, AC093063.2, VWA1, CADM4,
NLRC5, IGHG4, MUC20, TRAV17, CBLC, NYNRIN, ERBB2, TMC8, ALG1L1P, SLC4A11, GIMAP1-GIMAP5, TNRC18, KIAA0513, LY6D, SLC37A2, ZNF703, MMP28, CYP11B1, ADAM8, PRELID3BP7, HS3ST4, CIITA, APOL6, DTX2P1, RTKN2,
STAB1, ST6GAL1, IGHV3-73, LCN1P1, MXRA5Y, BCL11A, IGKV3-11, IGKV1D-35, LRP10, PLXNB1, DOC2B, TGM2, TMEM63C, NBEAL2, RP11-731D1.3, GPX2, TCF3P1, YBX1P7, TRAJ1, ST14, LY6E, OR1L4, RP11-185O21.1, KIR2DL4, NECTIN1,
ARHGEF1, TRAJ27, ASPG, HLA-E, IGHV1-18, H4C11, MYEOV, TSNARE1, DEFB104B, OR7E157P, TRAJ59, TOLLIP, AC006499.2, IGHV1OR16-1, CH17-60O17.5, GPR78, IGLV1-40, IGLV1-36, CASZ1, TLX2, CRYBG2, GPSM3, NRSN1, PLXNA1, AMZ2P2
